# hsa-miR-605-5p

Organism: Homo sapiens
Source: Harmonizome dataset MiRTarBase microRNA Targets
Set type: microRNA
Association: target gene-microRNA associations from low-throughput or high-throughput microRNA targeting studies
Measurement: association by data aggregation

Genes (10):
TP53, TCEAL1, TMEM64, DRG1, SEC24D, YBX1, TRAF4, KDM5C, BCL9, MDM2

Link: http://mirtarbase.mbc.nctu.edu.tw/php/detail.php?mirtid=MIRT001230
